GO term: post-mRNA release spliceosomal complex
Species: Macaca mulatta
Database: Gene Ontology annotations
Description: A spliceosomal complex that is formed following the release of the spliced product from the post-spliceosomal complex and contains the excised intron and three snRNPs, either U2 or U12, U5, and either U6 or U6atac.
Identifier: GO:0071014
Parent terms: is a spliceosomal complex
Child terms with annotated genes: U2-type post-mRNA release spliceosomal complex (3)
Aspect: cellular component
Evidence codes: IBA biological aspect of ancestor; IEA electronic annotation

Genes annotated directly: part of, IEA (24):
PPIL1 SNRPB AQR SNRPF CDC5L AMDHD1 PRPF8 SNRPG BUD31 SNW1 PPIE SNRPB2 PLRG1 DHX15 PRPF19 BCAS2 SNRPA1 SNRNP40 EFTUD2 CDC40 SNRPD1 CWC15 RBM22 SNRPD2

Genes annotated directly: part of, IBA (4):
- CCDC12 (coiled-coil domain containing 12)
- CWF19L1 (CWF19 like cell cycle control factor 1)
- ISY1 (ISY1 spliceosome associated protein)
- SDE2 (SDE2 telomere maintenance homolog)

Genes annotated directly: part of, IBA; IEA (4):
- SYF2 (SYF2 pre-mRNA splicing factor)
- XAB2 (XPA binding protein 2)
- CRNKL1 (crooked neck pre-mRNA splicing factor 1)
- CWF19L2 (CWF19 like cell cycle control factor 2)

Further genes annotated to more specific terms (2):
GCFC2, TFIP11
